# mmu-miR-200a-3p

Organism: Mus musculus
Source: RegNetwork

Targets (776):
1700025G04Rik, 4921524J17Rik, 4930562F07Rik, 6820408C15Rik, 9330159F19Rik, A130010J15Rik, Abcc5, Abhd18, Abi2, Abl2, Aco1, Acot11, Acot7, Acvr2a, Adgrb3, Adgrl1, Adipor2, Adpgk, Adrb1, Agfg2, AI597468, Ak2, Ak4, Akap6, Akirin1,
Ampd2, Angptl2, Ankfy1, Ankrd40, Ankrd44, Anp32e, Apbb1, Apbb2, Api5, Arcn1, Arf2, Arfgef2, Arhgap23, Arhgap24, Arhgap44, Arhgef3, Arl13b, Arl5b, Arpc5, Arrb1, Asb1, Ash1l, Astn1, Asxl1, Atad2b,
Ate1, Atf3, Atf7, Atl1, Atp11c, Atp1b1, Atp2a2, Atp6v1a, Atp6v1b2, Atp8a1, Atp8a2, Atpaf1, Atrnl1, Atxn1, Atxn7, B230219D22Rik, B3gnt1, B3gnt2, Bace1, Bahd1, Bap1, Bbx, BC024479, BC030336, Bcl11b,
Bcl2l11, Bclaf1, Bend3, Bex3, Bhlhe40, Bicd2, Bin1, Bloc1s4, Bmal1, Bmp1, Bmper, Brd3, Brk1, Brms1l, Bud13, C1galt1, C3ar1, C87414, C87436, Cacul1, Cadm2, Cadps2, Calcr, Calcrl, Calu,
Camsap2, Canx, Cbx5, Ccdc122, Ccdc80, Ccne2, Ccng2, Cd40lg, Cd48, Cdc14a, Cdc25a, Cdc42bpb, Cdk13, Cdk17, Cdk8, Cdon, Cds2, Cdv3, Celf1, Cemip, Cep120, Cep15, Cep170, Cep43, Cfap20dc,
Cfap97, Cfdp1, Cgrrf1, Champ1, Chd2, Chd9, Chm, Chp1, Clasp2, Clec4g, Clock, Cnga2, Cnksr3, Cnr1, Cntn1, Commd10, Cpd, Cpeb3, Crct1, Crlf3, Csf3, Csk, Csnk1a1, Csnk1e, Csnk1g3,
Csnk2a1, Ctbp2, Ctcf, Ctnna1, Ctnnb1, Ctnnd2, Cxcl12, Cyp26b1, Cyrib, Cyth1, Cyth3, D16Ertd472e, D630008O14Rik, Dact3, Dapk1, Dclre1b, Dcp2, Dcun1d3, Dcx, Ddx46, Ddx5, Dek, Dennd2c, Dhx40, Dio2,
Dip2b, Dixdc1, Dlc1, Dlg3, Dlx5, Dmwd, Dmxl1, Dnajb4, Dnajc13, Dok5, Dolpp1, Dr1, Dstyk, Dusp2, Dusp3, Dusp6, Dync1i1, Dync1li2, E2f3, Ebna1bp2, Efna1, Efr3a, Egr2, Elac1, Elavl2,
Elk3, Elmod1, Elovl6, Elp3, Enox2, Epha2, Epha5, Epha7, Epn1, Erc2, Ercc8, Esrrg, Etl4, Etnk1, Exo5, Exoc5, Eya1, F13b, Fam168a, Fam168b, Fam91a1, Fas, Fat3, Fbxl19, Fbxl2,
Fbxl20, Fcsk, Fez2, Fkbp5, Flt1, Fmn1, Fmr1, Fn1, Fnip2, Foxa1, Foxa2, Foxj1, Foxn2, Foxp2, Frmd4a, Frmd6, Fshr, Fus, Gab1, Gabpb2, Galr2, Gata6, Gbe1, Gbp7, Gbx2,
Gcnt2, Gem, Gfod1, Gigyf1, Gja1, Gjc1, Glcci1, Gli2, Glrx, Gls, Gls2, Gmfb, Gna13, Gnaq, Golm2, Gpc2, Gphn, Gpm6b, Gpr12, Gpr137c, Gpr6, Grb2, Greb1l, Gria1, Gria3,
Gyg1, H2az1, Hap1, Harbi1, Has2, Hcn1, Hecw1, Hic2, Hmbox1, Hmg20a, Hnrnpab, Hnrnpf, Hopx, Hoxa11, Hoxc13, Hoxc6, Hprt1, Hs6st2, Htatsf1, Hycc1, Idh2, Ifit1bl2, Igf2, Igf2bp2, Ikzf2,
Il12b, Il17rd, Ilf3, Iqsec1, Irf2bpl, Itpripl2, Itsn1, Jam3, Jun, Kalrn, Kank2, Kat6b, Kbtbd4, Kcna2, Kcnc2, Kcnj2, Kcnk10, Kcnma1, Kctd2, Kctd8, Kdm3b, Khdrbs1, Khdrbs3, Kif1b, Kif1c,
Kif3a, Klf12, Klf6, Klhdc10, Klhdc2, Klhdc3, Klhl10, Klhl18, Klhl42, Kmt2a, Kmt2c, Kpna3, Kpna4, Krt10, Laptm4a, Ldb3, Ldlrad4, Leng8, Lgalsl, Lgr4, Lhx6, Limch1, Lin28b, Lmbr1, Lmbrd1,
Lmo3, Lox, Lpar1, Lpar3, Lpp, Lrfn2, Lrrc57, Lrrc8a, Lrrfip1, Lrrtm2, Lsamp, Luc7l3, Lypla1, Lysmd3, M1ap, Magee2, Maml1, Maml2, Map2k4, Map3k2, Map3k3, Map3k7, Map7d1, Mapre2, Marchf1,
Marchf6, Mast4, Mat2a, Mb, Mbd5, Mbnl1, Mbnl2, Mbnl3, Mbtd1, Mbtps2, Mc4r, Mdga1, Mecp2, Mier3, Mindy3, Mob3b, Mphosph9, Ms4a7, Msantd4, Msl1, Mtf2, Mtmr6, Mtpn, Mttp, Mup1,
Mup11, Mup2, Mup20, Mup3, Mup4, Mup5, Mybl1, Myh10, Myrip, Myt1l, Naa60, Nab1, Nampt, Ncam1, Nckap5, Ncoa2, Ncoa6, Nebl, Nelfe, Nfia, Nhp2, Nipal3, Nmnat2, Nms, Npas3,
Nptx1, Nr3c1, Nrip3, Nrp1, Nrp2, Nrxn1, Nsd3, Nsmaf, Nt5c2, Ntrk2, Nudcd1, Nudt7, Nufip2, Oas1d, Oaz2, Ogt, Olfm1, Olig3, Opn5, Osbpl11, Osbpl6, Otud4, Oxsr1, P2ry1, Pafah1b2,
Paip2, Pakap, Papola, Papolg, Pappa, Paqr9, Pcdh8, Pcdh9, Pcnx4, Pdcd4, Pdgfra, Pds5b, Pdxp, Pdzd2, Pea15a, Peak1, Peli1, Peli2, Perp, Pex5, Pfdn4, Pgrmc2, Phf21a, Phlpp1, Phlpp2,
Phyhipl, Pik3ca, Pik3r1, Pitpnb, Pitx2, Pkd2, Plagl2, Plp1, Plxna4, Plxnc1, Pm20d1, Pnisr, Poglut2, Pou3f3, Pou4f1, Pou4f2, Pp2d1, Pphln1, Ppm1e, Ppm1h, Ppp1r15b, Ppp2ca, Ppp2r2a, Ppp3r1, Ppp4r2,
Ppp6c, Ppt2, Praf2, Preb, Prelid3b, Prkaa2, Prkacb, Prkce, Proser2, Prtg, Psat1, Psmd5, Pten, Ptges3, Ptp4a1, Ptpn11, Ptpra, Ptprd, Ptprg, Purg, Pxk, Pym1, Qki, Qser1, Rab38,
Rabep1, Ralgps2, Rap2c, Rapgef2, Rarb, Rasa2, Rassf8, Rb1cc1, Rbm12b1, Rbm15, Rbm33, Rbm7, Rbms1, Rc3h2, Rcn2, Rdh13, Rdx, Reep4, Rere, Rffl, Rgs7bp, Rheb, Rhobtb1, Rhpn2, Rint1,
Riok1, Riok3, Riox2, Rmnd5a, Rnf11, Rnf145, Rnf183, Rnf185, Rnf4, Rnf44, Rnft1, Rpgr, Rps15a, Rragd, Rrm1, Rtn4rl1, Runx1, Rybp, Samd8, Saxo6, Scai, Scg2, Schip1, Scn2b, Scube1,
Sdf2, Sec11a, Secisbp2l, Selenop, Sema6a, Septin11, Septin7, Septin8, Serf2, Serpinh1, Setdb2, Sfpq, Sfrp4, Siah1a, Siah1b, Sik1, Sim2, Sipa1l2, Sirt1, Slain2, Slc10a7, Slc14a1, Slc16a1, Slc16a7, Slc17a6,
Slc1a1, Slc20a1, Slc23a2, Slc25a3, Slc30a1, Slc35h1, Slc39a9, Slc6a14, Slc6a9, Slc7a4, Snap91, Snx12, Snx27, Sobp, Socs7, Son, Sorbs2, Sost, Sox11, Sox17, Sox5, Sp4, Spag9, Spin4, Spire1,
Spry4, Spryd3, Sptan1, Src, Srgap3, Ssb, St3gal3, St3gal4, St3gal5, Stag1, Stat2, Stat4, Stat5a, Stat5b, Stimate, Stk35, Strn, Stx16, Stx2, Stxbp1, Stxbp5, Sugt1, Sulf2, Supt6, Suz12,
Syncrip, Synm, Syt4, Tacc1, Tada1, Taf12, Tanc2, Tbc1d15, Tbcel, Tbl1xr1, Tbx4, Tcerg1, Tcf12, Tcf4, Tead2, Tet3, Tex16, Tfap2a, Tfap2b, Tfap2c, Tfrc, Tgfb2, Tgfbr1, Tgfbr2, Thbd,
Thrb, Tial1, Tiam1, Tigar, Timeless, Tlcd4, Tlr4, Tm9sf4, Tmbim4, Tmeff1, Tmem121, Tmem135, Tmem147, Tmem237, Tmem255a, Tmod1, Tnik, Tnks2, Tnrc6b, Tns3, Top1, Tram1, Trhde, Trim66, Trp53inp1,
Tsc1, Tshz3, Tsnax, Ttbk2, Ttpal, Ttr, Tulp4, Txlng, Txnip, Tyw5, U2af1, Ube2e3, Ube2z, Ube3a, Ube4b, Ubr3, Ugp2, Uimc1, Ulk2, Unc5c, Upk3b, Urgcp, Usp9x, Vcam1, Vcan,
Vma12, Vps26b, Vps50, Vps54, Vsig8, Vta1, Wdr3, Wdr44, Wdr82, Wipf1, Wsb2, Wwtr1, Xkr7, Yaf2, Ypel5, Ythdc1, Ythdf2, Ythdf3, Ywhag, Ywhaz, Zbtb18, Zbtb21, Zbtb34, Zcchc24, Zcchc3,
Zdhhc17, Zeb1, Zeb2, Zfhx3, Zfp143, Zfp148, Zfp280c, Zfp280d, Zfp281, Zfp384, Zfp423, Zfp462, Zfp516, Zfp592, Zfp609, Zfp622, Zfp629, Zfp644, Zfp868, Zfr, Zkscan1, Zkscan4, Zmat3, Zmpste24, Zmynd12,
Zscan26
